Organism: Macaca mulatta
Source: Gene Ontology annotations
Aspect: cellular component
Evidence codes: IEA electronic annotation

Genes annotated directly (1):
- CLTCL1 (clathrin heavy chain like 1): located in, IEA

Further genes annotated to more specific terms (242):
A0A5F7ZKL9, A0A5F8A6E2, A0A5F8AGU7, A0A5F8AUC0, ABCB4, ADCY8, AFTPH, AHRR, AP1B1, AP1G1, AP1G2, AP1M1, AP1M2, AP1S1, AP1S2, AP1S3, AP2A1, AP2A2, AP2B1, AP2M1, AP2S1, AP3B1, AP3B2, AP4B1, APOLD1,
ARCN1, AREG, ASTN2, ATP6AP2, ATP6V0A1, ATP6V0B, ATP6V0C, ATP6V0D1, ATP6V1A, ATP6V1B2, ATP6V1C1, ATP6V1D, ATP6V1G2, ATP6V1H, ATP7A, BTBD8, CEMIP, CIDEB, CLBA1, CLINT1, CLRN1, CLTA, CLTB, CLTC, CLVS1,
CLVS2, CNIH4, COPA, COPB1, COPB2, COPE, COPG1, COPG2, COPZ1, COPZ2, CPNE6, CTLA4, DAB2, DBNL, DDHD2, DENND1A, DENND1B, DENND1C, DIPK2A, DNAJC6, DNM2, DNM3, DPH2, DVL1, DVL2,
ECE1, ECPAS, ENTHD1, EPHX4, EPN1, EPN2, EPN3, EPS15, ERGIC1, ERGIC2, F5, F7E5P0, F7EYA0, F7HKL3, F8, FCHO1, FCHO2, FURIN, GAK, GAS7, GGA2, GOSR2, GPR107, H9H2Y6, HAX1,
HBEGF, HEATR5B, HIP1, HIP1R, IGF2R, INPP5F, KDELR1, KDELR2, KDELR3, KLHL12, LMAN1, LMAN1L, LMAN2, LMAN2L, LMBRD1, LOC100426197, LOC106995452, LOC106996081, LOC106996676, LOC114677611, LOC694372, LOC701715, LOC703257, LOC714964, LOC715737,
LOC719702, LOC720132, LOC720309, LOC720351, LOC721575, LOC722711, LOC723473, MALL, MAMU-A, MAMU-A3, MAMU-AG, MAMU-B, MAMU-B18, MAMU-E, MAMU-F, MAMU-I, MYO1E, MYO6, NECAP1, NECAP2, NUMB, OCRL, PACS1, PACSIN1, PCSK9,
PDCD6, PEF1, PHETA2, PI4K2A, PICALM, PIK3C2A, PLEKHA3, PLEKHA8, RAB12, RAB13, RAB27A, RAB27B, RAB35, RAB8A, RAB8B, RASSF9, REEP6, RNF216, SAR1A, SAR1B, SCAP, SCYL1, SCYL2, SEC13, SEC16A,
SEC16B, SEC22B, SEC23A, SEC23B, SEC23IP, SEC24A, SEC24B, SEC24C, SEC24D, SEC31A, SEC31B, SFTPA1, SH3BP4, SLC18A3, SLC2A4, SLC30A3, SLC30A5, SNAP91, SNX18, SNX3, SNX9, SORT1, SPG21, SREBF1, SREBF2,
STEAP2, STON2, STX17, SURF4, SYNRG, SYT1, SYT2, TBC1D5, TEPSIN, TEX261, TGOLN2, TICAM2, TMED1, TMED10, TMED3, TMED4, TMED5, TMED6, TMED7, TMED9, TNK2, TYRP1, UBE2D4, UNC13D, USO1,
VAMP3, VANGL2, VMA12, VMA21, VMA22, VPS11, VPS33A, VPS33B, VPS41, VTI1A, VTI1B, VWF, WIPI1, YIF1A, YIF1B, YIPF5, YIPF6

GO term: coated vesicle
Small membrane-bounded organelle formed by pinching off of a coated region of membrane. Some coats are made of clathrin, whereas others are made from other proteins.
Identifier: GO:0030135
Parent terms: is a cytoplasmic vesicle
Child terms with annotated genes: COPII-coated ER to Golgi transport vesicle (85); clathrin-coated vesicle (138); COPI-coated vesicle (24); coated vesicle membrane (139)
